# Non-Gonococcal Urethritis (Ngu)

Organism: Homo sapiens
Source: Harmonizome dataset DisGeNET Gene-Disease Associations
Set type: disease
Association: gene-disease associations curated from genetic association studies
Measurement: genetic association by data aggregation from genome-wide association and other genetic association studies

Genes (7):
- CCL18 (C-C motif chemokine ligand 18)
- CUL9 (cullin 9)
- GSS (glutathione synthetase)
- KLK3 (kallikrein related peptidase 3)
- PHB2 (prohibitin 2)
- SULT2A1 (sulfotransferase family 2A member 1)
- ZAP70 (zeta chain of T cell receptor associated protein kinase 70)

Link: https://www.disgenet.org/browser/0/1/0/C1112709
